# L-gulonate 3-dehydrogenase activity

Organism: Caenorhabditis elegans
Source: Gene Ontology annotations
Aspect: molecular function
Evidence codes: IBA biological aspect of ancestor

Catalysis of the reaction: L-gulonate + NAD+ = 3-dehydro-L-gulonate + H+ + NADH.

Genes annotated directly (1):
- Y71F9B.9 (3-hydroxyacyl-CoA dehydrogenase): enables, IBA

Identifier: GO:0050104
Parent terms: is a oxidoreductase activity, acting on the CH-OH group of donors, NAD or NADP as acceptor
